PMC5838215 F2
Homo sapiens, Enrichr library PFOCR Pathways 2023

Study: PMC5838215
Set type: genes read from a pathway figure of a published paper
Resource: https://pfocr.wikipathways.org/

Genes (36):
- AXIN1 (axin 1)
- CAMK2G (calcium/calmodulin dependent protein kinase II gamma)
- CCND3 (cyclin D3)
- CREBBP (CREB binding lysine acetyltransferase)
- CSNK2A2 (casein kinase 2 alpha 2)
- CSNK2B (casein kinase 2 beta)
- CUL1 (cullin 1)
- DAAM1 (dishevelled associated activator of morphogenesis 1)
- DAAM2 (dishevelled associated activator of morphogenesis 2)
- DKK1 (dickkopf Wnt signaling pathway inhibitor 1)
- DVL2 (dishevelled segment polarity protein 2)
- FZD7 (frizzled class receptor 7)
- INVS (inversin)
- LRP5 (LDL receptor related protein 5)
- LRP6 (LDL receptor related protein 6)
- NLK (nemo like kinase)
- PLCB2 (phospholipase C beta 2)
- PPP3CA (protein phosphatase 3 catalytic subunit alpha)
- PPP3R1 (protein phosphatase 3 regulatory subunit B, alpha)
- PRICKLE1 (prickle planar cell polarity protein 1)
- PRICKLE2 (prickle planar cell polarity protein 2)
- PRKACA (protein kinase cAMP-activated catalytic subunit alpha)
- PRKACB (protein kinase cAMP-activated catalytic subunit beta)
- PRKCB (protein kinase C beta)
- PSEN1 (presenilin 1)
- RAC1 (Rac family small GTPase 1)
- RAC2 (Rac family small GTPase 2)
- RBX1 (ring-box 1)
- RBX1-PS
- ROCK2 (Rho associated coiled-coil containing protein kinase 2)
- SIAH1 (siah E3 ubiquitin protein ligase 1)
- SMAD4 (SMAD family member 4)
- WNT1 (Wnt family member 1)
- WNT10A (Wnt family member 10A)
- WNT10B (Wnt family member 10B)
- WNT7B (Wnt family member 7B)
